# beta thalassemia; beta-thalassemia

Organism: Homo sapiens
Source: Harmonizome dataset GAD Gene-Disease Associations
Set type: disease
Association: gene-disease associations curated from genetic association studies
Measurement: genetic association by data aggregation from genome-wide association and other genetic association studies

disease cluster belonging to disease group hematological (Genetic Association Database)

Genes (7):
HBB, MYB, HBS1L, AHSP, HBBP1, BCL11A, HFE
